ZNF429
Homo sapiens, miEAA, miRTarBase mature

microRNAs (38):
- hsa-miR-1289
- hsa-miR-129-5p
- hsa-miR-136-5p
- hsa-miR-141-5p
- hsa-miR-143-3p
- hsa-miR-1468-3p
- hsa-miR-149-5p
- hsa-miR-215-3p
- hsa-miR-3064-5p
- hsa-miR-3198
- hsa-miR-4294
- hsa-miR-4309
- hsa-miR-4436b-5p
- hsa-miR-4534
- hsa-miR-4708-5p
- hsa-miR-4770
- hsa-miR-4794
- hsa-miR-548aj-5p
- hsa-miR-548aw
- hsa-miR-548az-5p
- hsa-miR-548f-5p
- hsa-miR-548g-5p
- hsa-miR-548n
- hsa-miR-548t-5p
- hsa-miR-548x-5p
- hsa-miR-6088
- hsa-miR-6504-5p
- hsa-miR-6509-3p
- hsa-miR-6514-5p
- hsa-miR-664a-5p
- hsa-miR-6773-3p
- hsa-miR-6777-3p
- hsa-miR-6822-3p
- hsa-miR-6879-3p
- hsa-miR-760
- hsa-miR-8055
- hsa-miR-8057
- hsa-miR-8082
